Gene list: adipor1
Organism: Homo sapiens
Source: Harmonizome dataset GeneRIF Biological Term Annotations
Set type: biological term
Association: gene-biological term associations from literature-supported statements describing functions of genes
Measurement: association by literature curation
adiponectin receptor 1. This gene encodes a protein which acts as a receptor for adiponectin, a hormone secreted by adipocytes which regulates fatty acid catabolism and glucose levels. Binding of adiponectin to the encoded protein results in activation of an AMP-activated kinase signaling pathway which affects levels of fatty acid oxidation and insulin sensitivity. A pseudogene of this gene is located on chromosome 14. Multiple alternatively spliced transcript variants have been found for this gene. [provided by RefSeq, Mar 2014] (NCBI Entrez Gene Database, 51094)

Genes (18):
- ADIPOQ (adiponectin, C1Q and collagen domain containing)
- ADIPOR1 (adiponectin receptor 1)
- ADIPOR2 (adiponectin receptor 2)
- APPL1 (adaptor protein, phosphotyrosine interacting with PH domain and leucine zipper 1)
- BMP2 (bone morphogenetic protein 2)
- FOXO1 (forkhead box O1)
- IGF1R (insulin like growth factor 1 receptor)
- INS (insulin)
- LEPR (leptin receptor)
- LTBR (lymphotoxin beta receptor)
- MIR221 (microRNA 221)
- MIR222 (microRNA 222)
- MMP3 (matrix metallopeptidase 3)
- RAB5A (RAB5A, member RAS oncogene family)
- RACK1 (receptor for activated C kinase 1)
- TMEM258 (transmembrane protein 258)
- TXNDC5 (thioredoxin domain containing 5)
- VAMP3 (vesicle associated membrane protein 3)
